GO term: cotranslational protein targeting to membrane
Species: Schizosaccharomyces pombe
Database: Gene Ontology annotations
Description: The targeting of proteins to a membrane that occurs during translation. The transport of most secretory proteins, particularly those with more than 100 amino acids, into the endoplasmic reticulum lumen occurs in this manner, as does the import of some proteins into mitochondria.
Identifier: GO:0006613
Synonyms: cotranslational membrane targeting; cotranslational protein membrane targeting; cotranslational protein-membrane targeting
Parent terms: is a protein targeting to membrane
Child terms with annotated genes: SRP-dependent cotranslational protein targeting to membrane (15)
Aspect: biological process
Evidence codes: ISO sequence orthology

Genes annotated directly (2):
- egd2 (nascent polypeptide-associated complex alpha subunit Egd2): involved in, ISO
- btf3 (nascent polypeptide-associated complex beta subunit): involved in, ISO

Further genes annotated to more specific terms (15):
srp68, sbh1, sec6102, sec63, SPOM_SPBC1271.05C, sss1, srp54, sec61, srp101, srp72, srp102, sec65, srp14, sil1, srp21
